LATS2 (large tumor suppressor kinase 2)
Homo sapiens, KEA3, PhosphoSitePlus 2021 library

Content: substrates from PhosphoSitePlus

Substrates (13):
- LATS2 (large tumor suppressor kinase 2)
- AMOTL2 (angiomotin like 2)
- RPTOR (regulatory associated protein of MTOR complex 1)
- INCENP (inner centromere protein)
- SNAI1 (snail family transcriptional repressor 1)
- KIF23 (kinesin family member 23)
- CDKN1A (cyclin dependent kinase inhibitor 1A)
- ABL1 (ABL proto-oncogene 1, non-receptor tyrosine kinase)
- YAP1 (Yes1 associated transcriptional regulator)
- YWHAG (tyrosine 3-monooxygenase/tryptophan 5-monooxygenase activation protein gamma)
- WWTR1 (WW domain containing transcription regulator 1)
- AMOT (angiomotin)
- CDC26 (cell division cycle 26)
